Organism: Homo sapiens
Source: miEAA, TransmiR Transcription factors precursor

microRNAs (764):
hsa-let-7a-3, hsa-let-7b, hsa-let-7c, hsa-let-7g, hsa-let-7i, hsa-mir-101-1, hsa-mir-101-2, hsa-mir-10393, hsa-mir-10394, hsa-mir-10395, hsa-mir-10396a, hsa-mir-10397, hsa-mir-10398, hsa-mir-10399, hsa-mir-103a-1, hsa-mir-103a-2, hsa-mir-10523, hsa-mir-10525, hsa-mir-106a, hsa-mir-106b, hsa-mir-11401, hsa-mir-1178, hsa-mir-1180, hsa-mir-1181, hsa-mir-1183,
hsa-mir-1184-1, hsa-mir-1200, hsa-mir-1203, hsa-mir-1205, hsa-mir-12119, hsa-mir-12120, hsa-mir-12121, hsa-mir-12122, hsa-mir-12126, hsa-mir-12127, hsa-mir-12129, hsa-mir-12130, hsa-mir-12132, hsa-mir-12136, hsa-mir-1225, hsa-mir-1226, hsa-mir-1227, hsa-mir-1233-1, hsa-mir-1233-2, hsa-mir-1234, hsa-mir-1236, hsa-mir-1237, hsa-mir-1238, hsa-mir-1244-1, hsa-mir-1248,
hsa-mir-1249, hsa-mir-1255b-2, hsa-mir-125b-2, hsa-mir-126, hsa-mir-1266, hsa-mir-1268b, hsa-mir-1271, hsa-mir-1273c, hsa-mir-1277, hsa-mir-1278, hsa-mir-128-1, hsa-mir-1281, hsa-mir-1284, hsa-mir-1285-1, hsa-mir-1287, hsa-mir-1288, hsa-mir-1289-1, hsa-mir-1291, hsa-mir-1292, hsa-mir-1294, hsa-mir-1301, hsa-mir-1302-10, hsa-mir-1302-11, hsa-mir-1302-2, hsa-mir-1302-3,
hsa-mir-1302-4, hsa-mir-1302-5, hsa-mir-1302-8, hsa-mir-1302-9, hsa-mir-1304, hsa-mir-1306, hsa-mir-1307, hsa-mir-132, hsa-mir-1322, hsa-mir-135b, hsa-mir-140, hsa-mir-141, hsa-mir-142, hsa-mir-144, hsa-mir-145, hsa-mir-146a, hsa-mir-146b, hsa-mir-148b, hsa-mir-149, hsa-mir-150, hsa-mir-151a, hsa-mir-153-1, hsa-mir-153-2, hsa-mir-1538, hsa-mir-1539,
hsa-mir-155, hsa-mir-15b, hsa-mir-16-2, hsa-mir-1825, hsa-mir-1843, hsa-mir-185, hsa-mir-186, hsa-mir-18b, hsa-mir-1908, hsa-mir-1909, hsa-mir-191, hsa-mir-1914, hsa-mir-195, hsa-mir-196a-2, hsa-mir-1972-1, hsa-mir-1972-2, hsa-mir-1976, hsa-mir-19b-2, hsa-mir-200a, hsa-mir-200b, hsa-mir-200c, hsa-mir-20b, hsa-mir-21, hsa-mir-212, hsa-mir-219a-1,
hsa-mir-22, hsa-mir-2277, hsa-mir-2278, hsa-mir-23a, hsa-mir-23b, hsa-mir-24-1, hsa-mir-24-2, hsa-mir-2467, hsa-mir-25, hsa-mir-26b, hsa-mir-27a, hsa-mir-27b, hsa-mir-28, hsa-mir-2861, hsa-mir-2909, hsa-mir-296, hsa-mir-298, hsa-mir-29b-2, hsa-mir-29c, hsa-mir-301a, hsa-mir-3064, hsa-mir-30b, hsa-mir-30c-1, hsa-mir-30d, hsa-mir-30e,
hsa-mir-3115, hsa-mir-3116-1, hsa-mir-3121, hsa-mir-3122, hsa-mir-3124, hsa-mir-3126, hsa-mir-3128, hsa-mir-3130-2, hsa-mir-3134, hsa-mir-3136, hsa-mir-3137, hsa-mir-3138, hsa-mir-3140, hsa-mir-3142, hsa-mir-3143, hsa-mir-3146, hsa-mir-3150a, hsa-mir-3153, hsa-mir-3155a, hsa-mir-3157, hsa-mir-3158-1, hsa-mir-3159, hsa-mir-3160-1, hsa-mir-3162, hsa-mir-3163,
hsa-mir-3164, hsa-mir-3165, hsa-mir-3170, hsa-mir-3171, hsa-mir-3173, hsa-mir-3175, hsa-mir-3176, hsa-mir-3177, hsa-mir-3179-1, hsa-mir-3179-4, hsa-mir-3180-1, hsa-mir-3180-2, hsa-mir-3180-3, hsa-mir-3180-4, hsa-mir-3180-5, hsa-mir-3181, hsa-mir-3183, hsa-mir-3184, hsa-mir-3186, hsa-mir-3190, hsa-mir-3191, hsa-mir-3192, hsa-mir-3196, hsa-mir-3198-1, hsa-mir-3198-2,
hsa-mir-3199-2, hsa-mir-32, hsa-mir-3202-1, hsa-mir-320a, hsa-mir-320b-2, hsa-mir-320e, hsa-mir-330, hsa-mir-337, hsa-mir-339, hsa-mir-33b, hsa-mir-342, hsa-mir-3605, hsa-mir-3609, hsa-mir-361, hsa-mir-3610, hsa-mir-3611, hsa-mir-3613, hsa-mir-3614, hsa-mir-3618, hsa-mir-3619, hsa-mir-363, hsa-mir-3648-2, hsa-mir-3651, hsa-mir-3652, hsa-mir-3654,
hsa-mir-3655, hsa-mir-3658, hsa-mir-365a, hsa-mir-3661, hsa-mir-3662, hsa-mir-3667, hsa-mir-3670-1, hsa-mir-3670-2, hsa-mir-3670-3, hsa-mir-3671, hsa-mir-3675, hsa-mir-3677, hsa-mir-3678, hsa-mir-3680-1, hsa-mir-3680-2, hsa-mir-3688-2, hsa-mir-3692, hsa-mir-371a, hsa-mir-371b, hsa-mir-372, hsa-mir-373, hsa-mir-378d-2, hsa-mir-378e, hsa-mir-3909, hsa-mir-3910-2,
hsa-mir-3912, hsa-mir-3913-1, hsa-mir-3913-2, hsa-mir-3916, hsa-mir-3921, hsa-mir-3926-1, hsa-mir-3927, hsa-mir-3928, hsa-mir-3934, hsa-mir-3940, hsa-mir-3941, hsa-mir-3942, hsa-mir-3960, hsa-mir-423, hsa-mir-425, hsa-mir-4252, hsa-mir-4257, hsa-mir-4258, hsa-mir-4260, hsa-mir-4263, hsa-mir-4265, hsa-mir-4284, hsa-mir-4285, hsa-mir-4289, hsa-mir-4295,
hsa-mir-4307, hsa-mir-4308, hsa-mir-4309, hsa-mir-4315-1, hsa-mir-4315-2, hsa-mir-4321, hsa-mir-4326, hsa-mir-4420, hsa-mir-4422, hsa-mir-4425, hsa-mir-4434, hsa-mir-4435-1, hsa-mir-4435-2, hsa-mir-4439, hsa-mir-4440, hsa-mir-4441, hsa-mir-4444-1, hsa-mir-4445, hsa-mir-4446, hsa-mir-4448, hsa-mir-4449, hsa-mir-4451, hsa-mir-4453, hsa-mir-4457, hsa-mir-4467,
hsa-mir-4469, hsa-mir-4479, hsa-mir-4482, hsa-mir-4483, hsa-mir-4485, hsa-mir-4489, hsa-mir-4498, hsa-mir-4499, hsa-mir-4503, hsa-mir-4505, hsa-mir-4506, hsa-mir-4508, hsa-mir-450a-1, hsa-mir-450a-2, hsa-mir-450b, hsa-mir-4511, hsa-mir-4512, hsa-mir-4513, hsa-mir-4514, hsa-mir-4515, hsa-mir-4517, hsa-mir-4518, hsa-mir-4519, hsa-mir-451a, hsa-mir-4520-1,
hsa-mir-4520-2, hsa-mir-4521, hsa-mir-4526, hsa-mir-4530, hsa-mir-4533, hsa-mir-4534, hsa-mir-4536-1, hsa-mir-4536-2, hsa-mir-454, hsa-mir-4633, hsa-mir-4638, hsa-mir-4642, hsa-mir-4644, hsa-mir-4646, hsa-mir-4647, hsa-mir-4648, hsa-mir-4653, hsa-mir-4655, hsa-mir-4657, hsa-mir-4658, hsa-mir-4659a, hsa-mir-4660, hsa-mir-4663, hsa-mir-4664, hsa-mir-4665,
hsa-mir-4667, hsa-mir-4668, hsa-mir-4671, hsa-mir-4673, hsa-mir-4674, hsa-mir-4676, hsa-mir-4677, hsa-mir-4680, hsa-mir-4681, hsa-mir-4683, hsa-mir-4685, hsa-mir-4687, hsa-mir-4688, hsa-mir-4690, hsa-mir-4691, hsa-mir-4701, hsa-mir-4706, hsa-mir-4707, hsa-mir-4709, hsa-mir-4710, hsa-mir-4714, hsa-mir-4716, hsa-mir-4720, hsa-mir-4721, hsa-mir-4722,
hsa-mir-4723, hsa-mir-4726, hsa-mir-4727, hsa-mir-4728, hsa-mir-4729, hsa-mir-4730, hsa-mir-4731, hsa-mir-4732, hsa-mir-4733, hsa-mir-4734, hsa-mir-4736, hsa-mir-4738, hsa-mir-4741, hsa-mir-4742, hsa-mir-4743, hsa-mir-4744, hsa-mir-4745, hsa-mir-4747, hsa-mir-4748, hsa-mir-4749, hsa-mir-4750, hsa-mir-4751, hsa-mir-4753, hsa-mir-4754, hsa-mir-4755,
hsa-mir-4756, hsa-mir-4757, hsa-mir-4761, hsa-mir-4762, hsa-mir-4763, hsa-mir-4765, hsa-mir-4766, hsa-mir-4769, hsa-mir-4771-2, hsa-mir-4775, hsa-mir-4777, hsa-mir-4779, hsa-mir-4781, hsa-mir-4782, hsa-mir-4784, hsa-mir-4785, hsa-mir-4786, hsa-mir-4787, hsa-mir-4793, hsa-mir-4794, hsa-mir-4795, hsa-mir-4796, hsa-mir-4797, hsa-mir-4799, hsa-mir-4802,
hsa-mir-4803, hsa-mir-4804, hsa-mir-484, hsa-mir-486-1, hsa-mir-497, hsa-mir-4999, hsa-mir-499a, hsa-mir-5001, hsa-mir-5004, hsa-mir-5006, hsa-mir-5009, hsa-mir-5010, hsa-mir-5047, hsa-mir-5087, hsa-mir-5088, hsa-mir-5089, hsa-mir-5090, hsa-mir-5091, hsa-mir-5093, hsa-mir-5094, hsa-mir-516b-2, hsa-mir-5187, hsa-mir-5190, hsa-mir-5192, hsa-mir-5193,
hsa-mir-520g, hsa-mir-542, hsa-mir-544b, hsa-mir-548a-2, hsa-mir-548ac, hsa-mir-548ag-2, hsa-mir-548al, hsa-mir-548aq, hsa-mir-548ar, hsa-mir-548at, hsa-mir-548au, hsa-mir-548av, hsa-mir-548aw, hsa-mir-548bb, hsa-mir-548c, hsa-mir-548e, hsa-mir-548f-1, hsa-mir-548l, hsa-mir-548n, hsa-mir-548o-2, hsa-mir-548p, hsa-mir-548s, hsa-mir-548u, hsa-mir-548v, hsa-mir-548z,
hsa-mir-550a-1, hsa-mir-550a-2, hsa-mir-553, hsa-mir-555, hsa-mir-558, hsa-mir-5583-2, hsa-mir-5584, hsa-mir-5585, hsa-mir-5587, hsa-mir-562, hsa-mir-568, hsa-mir-5682, hsa-mir-5689, hsa-mir-5690, hsa-mir-5692c-2, hsa-mir-5695, hsa-mir-5697, hsa-mir-5698, hsa-mir-5703, hsa-mir-5706, hsa-mir-5708, hsa-mir-571, hsa-mir-572, hsa-mir-576, hsa-mir-5787,
hsa-mir-579, hsa-mir-580, hsa-mir-581, hsa-mir-586, hsa-mir-589, hsa-mir-591, hsa-mir-593, hsa-mir-597, hsa-mir-598, hsa-mir-600, hsa-mir-601, hsa-mir-606, hsa-mir-607, hsa-mir-6070, hsa-mir-6075, hsa-mir-6077, hsa-mir-6079, hsa-mir-6080, hsa-mir-6081, hsa-mir-6089-1, hsa-mir-6089-2, hsa-mir-611, hsa-mir-612, hsa-mir-6125, hsa-mir-6132,
hsa-mir-6133, hsa-mir-616, hsa-mir-619, hsa-mir-621, hsa-mir-623, hsa-mir-627, hsa-mir-628, hsa-mir-630, hsa-mir-632, hsa-mir-635, hsa-mir-636, hsa-mir-637, hsa-mir-638, hsa-mir-639, hsa-mir-640, hsa-mir-641, hsa-mir-642a, hsa-mir-643, hsa-mir-644a, hsa-mir-646, hsa-mir-647, hsa-mir-648, hsa-mir-6501, hsa-mir-6504, hsa-mir-6505,
hsa-mir-6506, hsa-mir-6511a-1, hsa-mir-6511b-1, hsa-mir-6511b-2, hsa-mir-6512, hsa-mir-6513, hsa-mir-6514, hsa-mir-6515, hsa-mir-6516, hsa-mir-6529, hsa-mir-658, hsa-mir-659, hsa-mir-661, hsa-mir-663a, hsa-mir-664a, hsa-mir-664b, hsa-mir-665, hsa-mir-671, hsa-mir-6719, hsa-mir-6721, hsa-mir-6726, hsa-mir-6727, hsa-mir-6728, hsa-mir-6729, hsa-mir-6731,
hsa-mir-6732, hsa-mir-6733, hsa-mir-6734, hsa-mir-6735, hsa-mir-6737, hsa-mir-6738, hsa-mir-6740, hsa-mir-6741, hsa-mir-6742, hsa-mir-6743, hsa-mir-6746, hsa-mir-6747, hsa-mir-6748, hsa-mir-6749, hsa-mir-6750, hsa-mir-6751, hsa-mir-6752, hsa-mir-6754, hsa-mir-6755, hsa-mir-6756, hsa-mir-6757, hsa-mir-6758, hsa-mir-6759, hsa-mir-6762, hsa-mir-6763,
hsa-mir-6764, hsa-mir-6766, hsa-mir-6768, hsa-mir-6769a, hsa-mir-6769b, hsa-mir-6770-1, hsa-mir-6770-3, hsa-mir-6771, hsa-mir-6773, hsa-mir-6774, hsa-mir-6776, hsa-mir-6777, hsa-mir-6780b, hsa-mir-6781, hsa-mir-6782, hsa-mir-6783, hsa-mir-6784, hsa-mir-6785, hsa-mir-6786, hsa-mir-6787, hsa-mir-6789, hsa-mir-6790, hsa-mir-6791, hsa-mir-6793, hsa-mir-6795,
hsa-mir-6796, hsa-mir-6797, hsa-mir-6798, hsa-mir-6799, hsa-mir-6800, hsa-mir-6801, hsa-mir-6802, hsa-mir-6803, hsa-mir-6804, hsa-mir-6805, hsa-mir-6806, hsa-mir-6807, hsa-mir-6810, hsa-mir-6811, hsa-mir-6812, hsa-mir-6813, hsa-mir-6814, hsa-mir-6816, hsa-mir-6819, hsa-mir-6820, hsa-mir-6821, hsa-mir-6822, hsa-mir-6823, hsa-mir-6824, hsa-mir-6825,
hsa-mir-6826, hsa-mir-6829, hsa-mir-6831, hsa-mir-6832, hsa-mir-6833, hsa-mir-6834, hsa-mir-6835, hsa-mir-6836, hsa-mir-6837, hsa-mir-6838, hsa-mir-6839, hsa-mir-6840, hsa-mir-6841, hsa-mir-6842, hsa-mir-6843, hsa-mir-6844, hsa-mir-6847, hsa-mir-6848, hsa-mir-6849, hsa-mir-6850, hsa-mir-6851, hsa-mir-6852, hsa-mir-6853, hsa-mir-6854, hsa-mir-6855,
hsa-mir-6856, hsa-mir-6857, hsa-mir-6859-1, hsa-mir-6859-3, hsa-mir-6862-1, hsa-mir-6862-2, hsa-mir-6864, hsa-mir-6865, hsa-mir-6866, hsa-mir-6868, hsa-mir-6869, hsa-mir-6871, hsa-mir-6873, hsa-mir-6874, hsa-mir-6876, hsa-mir-6877, hsa-mir-6878, hsa-mir-6879, hsa-mir-6881, hsa-mir-6882, hsa-mir-6883, hsa-mir-6884, hsa-mir-6885, hsa-mir-6889, hsa-mir-6890,
hsa-mir-6892, hsa-mir-6894, hsa-mir-6895, hsa-mir-7-1, hsa-mir-7-3, hsa-mir-7106, hsa-mir-7107, hsa-mir-7108, hsa-mir-7109, hsa-mir-7110, hsa-mir-7111, hsa-mir-7112, hsa-mir-7113, hsa-mir-7114, hsa-mir-7150, hsa-mir-7161, hsa-mir-718, hsa-mir-761, hsa-mir-762, hsa-mir-766, hsa-mir-7703, hsa-mir-7705, hsa-mir-7851, hsa-mir-7852, hsa-mir-7854,
hsa-mir-7974, hsa-mir-7976, hsa-mir-8055, hsa-mir-8057, hsa-mir-8059, hsa-mir-8063, hsa-mir-8067, hsa-mir-8072, hsa-mir-8074, hsa-mir-8075, hsa-mir-8077, hsa-mir-8089, hsa-mir-873, hsa-mir-876, hsa-mir-877, hsa-mir-9-2, hsa-mir-9-3, hsa-mir-922, hsa-mir-924, hsa-mir-92a-2, hsa-mir-93, hsa-mir-933, hsa-mir-935, hsa-mir-937, hsa-mir-939,
hsa-mir-940, hsa-mir-941-1, hsa-mir-941-2, hsa-mir-941-3, hsa-mir-941-4, hsa-mir-941-5, hsa-mir-942, hsa-mir-943, hsa-mir-95, hsa-mir-9898, hsa-mir-9902-1, hsa-mir-9902-2, hsa-mir-9986, hsa-mir-99a

microRNA set: GABPA
